# glycine metabolic process

Organism: Dictyostelium discoideum
Source: Gene Ontology annotations
Aspect: biological process
Evidence codes: IEA electronic annotation

The chemical reactions and pathways involving glycine, aminoethanoic acid.

Genes annotated directly (1):
- gcvP (glycine cleavage system P-protein): involved in, IEA

Further genes annotated to more specific terms (11):
- DDB_G0287771 (hypothetical protein)
- gcvH4 (glycine cleavage system H-protein)
- gcvH3 (glycine cleavage system H-protein)
- gcvT (glycine cleavage system T-protein)
- gcvH2 (glycine cleavage system H-protein)
- gcvH5 (glycine cleavage system H-protein)
- lpd (dihydrolipoamide dehydrogenase)
- shmt2 (serine hydroxymethyltransferase)
- shmt1 (serine hydroxymethyltransferase)
- gcvH1 (glycine cleavage system H-protein)
- agxt (alanine-glyoxylate aminotransferase)

Identifier: GO:0006544
Synonyms: glycine metabolism
Parent terms: is a proteinogenic amino acid metabolic process
Child terms with annotated genes: glycine biosynthetic process (3); glycine catabolic process (9)
